rDNA heterochromatin
Homo sapiens, Gene Ontology annotations

A region of heterochromatin located at the rDNA repeats in a chromosome.

Identifier: GO:0033553
Synonyms: ribosomal DNA heterochromatin
Parent terms: is a heterochromatin
Aspect: cellular component
Evidence codes: IBA biological aspect of ancestor; IDA direct assay; ISS sequence or structural similarity

Genes annotated directly (5):
- BAZ2A (bromodomain adjacent to zinc finger domain 2A): is active in, IBA | located in, ISS
- NOP53 (NOP53 ribosome biogenesis factor): colocalizes with, IDA PMID:27729611
- RRP8 (ribosomal RNA processing 8): located in, IDA PMID:18485871
- SIRT1 (sirtuin 1): is active in, IBA | located in, IDA PMID:18485871
- SUV39H1 (SUV39H1 histone lysine methyltransferase): located in, IDA PMID:18485871
